Gene list: MP_INCREASED_INHIBITORY_POSTSYNAPTIC_CURRENT_AMPLITUDE
Species: Mus musculus
Database: MSigDB 2026.2.Mm, Mammalian Phenotype Ontology
Description: increase in the size (height or maximum displacement) of the evoked inhibitory postsynaptic current wave
Exact source: MP:0031334

Members (5):
Eif4ebp2, Ajap1, Clptm1, Chrna4, Erc2
